Organism: Homo sapiens
Source: miEAA, miRTarBase mature

microRNAs (1):
- hsa-miR-1301-3p

microRNA set: ZNF816
